# Mood disorder

Organism: Homo sapiens
Source: Enrichr library Jensen DISEASES
Set type: genes associated with a disease
Resource: http://diseases.jensenlab.org/

Genes (9):
- DMTF1 (cyclin D binding myb like transcription factor 1)
- GLT8D1 (glycosyltransferase 8 domain containing 1)
- DLEU1 (deleted in lymphocytic leukemia 1)
- NEK4 (NIMA related kinase 4)
- UQCC5 (ubiquinol-cytochrome c reductase complex assembly factor 5)
- ATP5MC3 (ATP synthase membrane subunit c locus 3)
- FAT4 (FAT atypical cadherin 4)
- PBRM1 (polybromo 1)
- GNL3 (G protein nucleolar 3)
